Organism: Homo sapiens
Source: Enrichr library Allen Brain Atlas 10x scRNA 2021
Set type: marker genes of a cell type
Resource: https://portal.brain-map.org/

Up-regulated or higher (49):
- ACAD10 (acyl-CoA dehydrogenase family member 10)
- ANAPC4 (anaphase promoting complex subunit 4)
- ATP6AP2 (ATPase H+ transporting accessory protein 2)
- BCL9 (BCL9 transcription coactivator)
- CCDC107 (coiled-coil domain containing 107)
- CCDC184 (coiled-coil domain containing 184)
- CFAP20DC-AS1 (CFAP20DC antisense RNA 1)
- CUTA (cutA divalent cation tolerance homolog)
- DPF3 (double PHD fingers 3)
- EPDR1 (ependymin related 1)
- ESR2 (estrogen receptor 2)
- FAM238C (family with sequence similarity 238 member C)
- FNDC3B (fibronectin type III domain containing 3B)
- FUBP1 (far upstream element binding protein 1)
- GTF2F2 (general transcription factor IIF subunit 2)
- HDAC7 (histone deacetylase 7)
- KAT2B (lysine acetyltransferase 2B)
- LGI2 (leucine rich repeat LGI family member 2)
- LOC100288798
- LOC101927286
- LOC101928373 (uncharacterized LOC101928373)
- LOC105373654
- LOC105376425
- LOC644135
- LRRC1 (leucine rich repeat containing 1)
- LRRN1 (leucine rich repeat neuronal 1)
- MB21D2 (Mab-21 domain containing 2)
- NCOA3 (nuclear receptor coactivator 3)
- OBSL1 (obscurin like cytoskeletal adaptor 1)
- OLFM2 (olfactomedin 2)
- PCBP4 (poly(rC) binding protein 4)
- PELI2 (pellino E3 ubiquitin protein ligase family member 2)
- POLB (DNA polymerase beta)
- PPP2CB (protein phosphatase 2 catalytic subunit beta)
- RGS17 (regulator of G protein signaling 17)
- SALL1 (spalt like transcription factor 1)
- SEZ6 (seizure related 6 homolog)
- SHROOM2 (shroom family member 2)
- SLC6A11 (solute carrier family 6 member 11)
- STS (steroid sulfatase)
- TBL1X (transducin beta like 1 X-linked)
- TEF (TEF transcription factor, PAR bZIP family member)
- THTPA (thiamine triphosphatase)
- TMEM51 (transmembrane protein 51)
- USP13 (ubiquitin specific peptidase 13)
- USP3 (ubiquitin specific peptidase 3)
- WWP2 (WW domain containing E3 ubiquitin protein ligase 2)
- ZDHHC22 (zDHHC palmitoyltransferase 22)
- ZNF33A (zinc finger protein 33A)

Down-regulated or lower (15):
- GRAMD1B (GRAM domain containing 1B)
- PLPPR4 (phospholipid phosphatase related 4)
- RYR2 (ryanodine receptor 2)
- NKAIN2 (sodium/potassium transporting ATPase interacting 2)
- REPS2 (RALBP1 associated Eps domain containing 2)
- PLEKHA1 (pleckstrin homology domain containing A1)
- MIR181A1HG (MIR181A1 host gene)
- GRIA4 (glutamate ionotropic receptor AMPA type subunit 4)
- SORBS2 (sorbin and SH3 domain containing 2)
- TSPAN5 (tetraspanin 5)
- ELL2 (elongation factor for RNA polymerase II 2)
- RAPGEF5 (Rap guanine nucleotide exchange factor 5)
- GAP43 (growth associated protein 43)
- EPHA7 (EPH receptor A7)
- AGPAT4 (1-acylglycerol-3-phosphate O-acyltransferase 4)

Gene list: Human Inh L1-3 VIP FNDC1
